ZNF417 (Homo sapiens): relations recorded in curated interaction databases

ZNF417 interacts with ADAMTSL4 (IntAct/BioGRID) [PMID 25416956, 32296183]; AXIN2 (IntAct/BioGRID) [PMID 32296183]; BEGAIN (IntAct/BioGRID/HPRD) [PMID 16189514, 32296183]; BEND5 (IntAct/BioGRID) [PMID 25416956]; BEX3 (IntAct/BioGRID) [PMID 32296183]; BICD2 (IntAct/BioGRID) [PMID 32296183]; BLZF1 (IntAct) [PMID 32296183]; C4orf17 (IntAct/BioGRID) [PMID 32296183]; CARD9 (IntAct/BioGRID) [PMID 25416956]; CBY2 (IntAct/BioGRID) [PMID 32296183]; CCDC120 (IntAct) [PMID 32296183]; CCDC125 (IntAct/BioGRID) [PMID 32296183]; CCDC136 (IntAct/BioGRID) [PMID 25416956]; CCDC57 (IntAct/BioGRID) [PMID 25416956]; CCDC85B (IntAct/BioGRID/HPRD) [PMID 16189514]; CCNDBP1 (IntAct/BioGRID) [PMID 21516116, 32296183]; CDR2 (IntAct/BioGRID) [PMID 32296183]; CDR2L (IntAct/BioGRID) [PMID 32296183]; CEP44 (IntAct/BioGRID) [PMID 21516116, 25416956]; CEP70 (IntAct/BioGRID) [PMID 25416956, 32296183]; CEP72 (IntAct/BioGRID/HPRD) [PMID 16189514]; CEP85L (IntAct/BioGRID) [PMID 32296183]; CHRDL2 (IntAct/BioGRID) [PMID 32296183]; COG6 (IntAct/BioGRID) [PMID 32296183]; CSRNP1 (IntAct/BioGRID) [PMID 25416956].
ZNF417 interacts with CUL3 (BioGRID) [PMID 35563538]; CYSRT1 (IntAct/BioGRID) [PMID 32296183]; DDX39A (BioGRID) [PMID 32393512]; DEF8 (IntAct/BioGRID) [PMID 32296183]; DVL3 (IntAct/BioGRID) [PMID 32296183]; EFS (IntAct/BioGRID) [PMID 25416956]; EZHIP (IntAct/BioGRID) [PMID 32296183]; FAM221A (IntAct/BioGRID) [PMID 32296183]; FHL2 (IntAct/BioGRID) [PMID 25416956]; FHL3 (IntAct/BioGRID) [PMID 25416956]; FHL5 (IntAct/BioGRID) [PMID 32296183]; FRS3 (IntAct/BioGRID) [PMID 32296183]; FSD2 (IntAct/BioGRID) [PMID 25416956, 32296183]; FST (IntAct) [PMID 32296183]; FXR1 (IntAct/BioGRID) [PMID 32296183]; GOLGA2 (IntAct/BioGRID) [PMID 25416956, 32296183]; GOLGA6L9 (IntAct/BioGRID) [PMID 32296183]; GPRASP3 (IntAct/BioGRID) [PMID 32296183]; HMBOX1 (IntAct/BioGRID) [PMID 25416956, 32296183]; HOMEZ (BioGRID) [PMID 32296183]; HOOK2 (IntAct/BioGRID) [PMID 32296183]; HOXA1 (IntAct/BioGRID) [PMID 32296183]; HSF2BP (IntAct/BioGRID) [PMID 32296183]; IGFBP6 (IntAct/BioGRID) [PMID 32296183]; IHO1 (IntAct/BioGRID) [PMID 32296183].
ZNF417 interacts with IKZF1 (IntAct/BioGRID) [PMID 25416956, 32296183]; IKZF3 (IntAct) [PMID 30886144, 32296183]; INKA1 (IntAct/BioGRID) [PMID 32296183]; JADE2 (IntAct/BioGRID) [PMID 32296183]; JRK (IntAct/BioGRID) [PMID 32296183]; KANK2 (IntAct) [PMID 32296183]; KAT5 (IntAct/BioGRID) [PMID 32296183]; KATNBL1 (IntAct/BioGRID) [PMID 32296183]; KCTD7 (IntAct/BioGRID) [PMID 32296183]; KIAA1328 (IntAct) [PMID 32296183]; KIF9 (IntAct/BioGRID) [PMID 32296183]; KIFC3 (IntAct/BioGRID) [PMID 32296183]; KLC3 (IntAct/BioGRID) [PMID 25416956]; KRT15 (IntAct/BioGRID) [PMID 25416956]; KRT31 (IntAct/BioGRID) [PMID 32296183]; KRT35 (IntAct/BioGRID) [PMID 32296183]; KRT38 (IntAct/BioGRID) [PMID 25416956, 32296183]; KRT39 (IntAct/BioGRID) [PMID 32296183]; KRT40 (IntAct/BioGRID) [PMID 25416956, 32296183]; KRTAP1-3 (IntAct/BioGRID) [PMID 32296183]; KRTAP10-1 (BioGRID) [PMID 25416956]; KRTAP10-3 (BioGRID) [PMID 25416956]; KRTAP10-5 (IntAct/BioGRID) [PMID 25416956]; KRTAP10-7 (IntAct/BioGRID) [PMID 25416956, 32296183]; KRTAP10-8 (IntAct/BioGRID) [PMID 25416956, 32296183].
ZNF417 interacts with KRTAP10-9 (IntAct/BioGRID) [PMID 25416956]; KRTAP12-3 (IntAct/BioGRID) [PMID 32296183]; KRTAP4-11 (IntAct/BioGRID) [PMID 32296183]; KRTAP4-12 (IntAct/BioGRID/HPRD) [PMID 16189514]; KRTAP4-2 (IntAct/BioGRID) [PMID 25416956]; KRTAP5-9 (IntAct/BioGRID) [PMID 25416956, 32296183]; KXD1 (IntAct/BioGRID) [PMID 25416956, 32296183]; LHX3 (IntAct/BioGRID) [PMID 32296183]; LIMS1 (IntAct/BioGRID) [PMID 32296183]; LMO1 (IntAct/BioGRID) [PMID 32296183]; LTBP2 (BioGRID) [PMID 33961781]; LURAP1 (IntAct/BioGRID) [PMID 25416956]; LZTS1 (IntAct/BioGRID) [PMID 32296183]; LZTS2 (IntAct/BioGRID) [PMID 25416956, 32296183]; MAGEA8 (IntAct/BioGRID) [PMID 32296183]; MAST2 (IntAct/BioGRID) [PMID 23414517]; MCC (IntAct/BioGRID) [PMID 32296183]; MCCD1 (IntAct/BioGRID) [PMID 32296183]; MDFI (IntAct/BioGRID/HPRD) [PMID 16189514, 25416956, 32296183]; MEIS3 (IntAct/BioGRID) [PMID 32296183]; MEOX2 (IntAct/BioGRID) [PMID 25416956, 32296183]; MID2 (IntAct/BioGRID) [PMID 25416956, 32296183]; MIIP (IntAct/BioGRID) [PMID 32296183]; MRFAP1L1 (IntAct/BioGRID) [PMID 32296183]; MTUS2 (IntAct/BioGRID) [PMID 25416956, 32296183].
ZNF417 interacts with MYF5 (IntAct/BioGRID) [PMID 32296183]; MYLIP (IntAct/BioGRID) [PMID 32296183]; NAB2 (IntAct/BioGRID) [PMID 32296183]; NBPF19 (BioGRID) [PMID 32296183]; NDEL1 (IntAct/BioGRID) [PMID 25416956]; NDUFB7 (IntAct/BioGRID) [PMID 32296183]; NINL (IntAct/BioGRID) [PMID 21516116, 25416956]; NKAPL (IntAct/BioGRID) [PMID 32296183]; NKX3-1 (IntAct/BioGRID) [PMID 32296183]; NOTCH2 (BioGRID) [PMID 33961781]; NOTCH2NLA (IntAct/BioGRID) [PMID 25416956, 32296183]; NOTCH2NLC (IntAct) [PMID 32296183]; OIP5 (IntAct/BioGRID) [PMID 32296183]; PDE4DIP (IntAct) [PMID 30886144]; PHC2 (IntAct/BioGRID) [PMID 25416956]; PICK1 (IntAct/BioGRID) [PMID 32296183]; PIH1D2 (IntAct/BioGRID) [PMID 32296183]; PLSCR1 (IntAct/BioGRID) [PMID 25416956]; PNMA2 (IntAct/BioGRID) [PMID 21516116, 25416956]; PRICKLE4 (BioGRID) [PMID 32296183]; PRPF31 (IntAct/BioGRID) [PMID 25910212]; RCN3 (IntAct/BioGRID) [PMID 32296183]; REL (IntAct/BioGRID) [PMID 25416956]; RHOQ (IntAct/BioGRID) [PMID 32296183]; RNF187 (IntAct/BioGRID) [PMID 32296183].
ZNF417 interacts with RNF4 (BioGRID) [PMID 29180619]; RORB (IntAct/BioGRID) [PMID 32296183]; RPGRIP1 (IntAct/BioGRID) [PMID 25416956]; RUNDC3A (IntAct/BioGRID) [PMID 25416956, 32296183]; SH2B2 (IntAct/BioGRID) [PMID 32296183]; SMARCD1 (IntAct/BioGRID) [PMID 32296183]; SMYD5 (IntAct/BioGRID) [PMID 32296183]; SPRED1 (IntAct/BioGRID) [PMID 32296183]; SPRED2 (IntAct/BioGRID) [PMID 32296183]; SPRY1 (IntAct/BioGRID) [PMID 32296183]; SPRY2 (IntAct/BioGRID) [PMID 25416956]; SSX2IP (IntAct/BioGRID) [PMID 25416956]; STX11 (IntAct/BioGRID) [PMID 25416956, 32296183]; SUV39H1 (IntAct/BioGRID) [PMID 32296183]; TADA2A (IntAct/BioGRID) [PMID 32296183]; TCF4 (IntAct/BioGRID) [PMID 25416956]; TEKT4 (IntAct/BioGRID) [PMID 32296183]; TFIP11 (IntAct/BioGRID) [PMID 21516116, 25416956]; TLE5 (IntAct/BioGRID) [PMID 32296183]; TMCC2 (IntAct/BioGRID) [PMID 25416956]; TNS2 (IntAct/BioGRID) [PMID 25416956, 32296183]; TRAF1 (IntAct/BioGRID) [PMID 25416956]; TRAF2 (IntAct/BioGRID) [PMID 30886144, 32296183]; TRIB3 (IntAct/BioGRID) [PMID 32296183]; TRIM23 (IntAct/BioGRID) [PMID 30886144, 32296183].
ZNF417 interacts with TRIM27 (IntAct/BioGRID) [PMID 21516116, 25416956, 32296183]; TRIM28 (BioGRID) [PMID 33961781, 35271311]; TRIM36 (IntAct/BioGRID) [PMID 25416956]; TRIM37 (IntAct/BioGRID/HPRD) [PMID 16189514, 25416956]; TRIM41 (IntAct/BioGRID) [PMID 25416956, 30886144, 32296183]; TRIM54 (IntAct/BioGRID) [PMID 25416956, 32296183]; TSC1 (IntAct/BioGRID) [PMID 32296183]; TSGA10 (IntAct/BioGRID) [PMID 25416956]; TTC23 (IntAct) [PMID 32296183]; TXNDC11 (IntAct/BioGRID) [PMID 32296183]; U2AF1 (IntAct/BioGRID) [PMID 32296183]; USHBP1 (IntAct/BioGRID) [PMID 32296183]; VASN (IntAct) [PMID 32296183]; VIRMA (BioGRID) [PMID 29507755]; VPS16 (BioGRID) [PMID 32296183]; VPS52 (IntAct/BioGRID) [PMID 32296183]; VWC2 (IntAct/BioGRID) [PMID 32296183]; ZBTB1 (IntAct/BioGRID) [PMID 25416956]; ZBTB10 (IntAct/BioGRID) [PMID 25416956, 32296183]; ZBTB43 (IntAct/BioGRID/HPRD) [PMID 16189514, 32296183]; ZBTB8A (IntAct/BioGRID) [PMID 25416956, 32296183]; ZBTB9 (IntAct/BioGRID) [PMID 32296183]; ZMAT5 (IntAct) [PMID 32296183]; ZNF165 (IntAct/BioGRID) [PMID 32296183]; ZNF19 (IntAct/BioGRID) [PMID 32296183].
ZNF417 interacts with ZNF20 (IntAct/BioGRID) [PMID 32296183]; ZNF547 (IntAct/BioGRID) [PMID 32296183]; ZNF572 (IntAct/BioGRID) [PMID 32296183]; ZNF587 (IntAct/BioGRID) [PMID 25416956]; ZNF69 (IntAct/BioGRID) [PMID 32296183]; ZNF71 (IntAct/BioGRID) [PMID 32296183]; ZNF768 (IntAct/BioGRID) [PMID 32296183]; ZNF774 (IntAct/BioGRID) [PMID 32296183]; ZNF837 (IntAct/BioGRID) [PMID 32296183]; ZNF85 (IntAct/BioGRID) [PMID 32296183]; ZRANB1 (IntAct/BioGRID) [PMID 32296183].